ZBTB14 (zinc finger and BTB domain containing 14)
Homo sapiens, ChEA3 tissue library, other lower GI

Content: genes co-expressed with the factor in samples of this tissue

Co-expressed genes (300):
HAUS6, TAF5, NUP54, ZBTB33, TRMT1L, FASTKD3, ZXDB, TRAPPC13, IMPACT, DCLRE1A, CCNJ, ZNF146, SMIM13, RBM18, CPNE3, SMARCAD1, RBM27, ZNF184, LIN9, PAIP1, TRUB1, RBM45, ZNF181, ZNF41, SIRT1,
TMEM184C, MANEA, CGGBP1, RNF139, FAM8A1, ZBTB2, ZNF354C, FRS2, NFYB, TIGD7, RMP64, ZDHHC17, GUF1, DCK, SUV39H2, SAMTOR, ZBTB6, ZNF24, RB1, FBXO11, BBS10, ZBTB26, RCBTB2, LEMD3, PDIK1L,
NRAS, GTF2A1, SLC25A46, NEDD1, MBTD1, CPSF6, SLC71A1, PLRG1, NXT2, UBA6, EFCAB7, NAE1, GNPDA2, RBBP9, PRDM10, UBE2D3, BMI1, SMARCA5, UBA3, FKTN, RANBP6, FAR1, SRP9, GABPA, ZFP1,
MINDY3, CBFB, RCHY1, ZNF670, GOLT1B, SLC25A40, SLC25A36, CNOT6, CMTR2, PURB, LRRC40, ASF1A, PTAR1, RP11-835E18.4, TUBE1, FBXL3, MBLAC2, YTHDC2, LANCL1, AC008914.1, MAP3K7, ZFP28, MARCHF5, ZHX1, ALG6,
SMAD4, TRIM23, INTS6L, IPO7, GTF2H2C_2, TSSK4, TAS2R20, ERI1, RCOR3, PRPF39, FAM76B, ABHD17B, VAMP4, SLC35A5, C5orf15, ZNF25, LYSMD3, CASD1, TWF1, TBC1D23, ANKRD13C, MFAP3, AGL, G3BP1, TAF9B,
SNX14, NAP1L3, HSPA13, ZNF204P, SOS1, PGBD1, DCUN1D4, ZNF92, ZBTB11, BNIP2, POT1, PPM1A, BCLAF1, TMX3, C2CD5, UBA5, MEX3C, ATF2, GOPC, XPO1, RPE, UBE2G1, ZW10, TNPO1, BTBD10,
YES1, DCAF17, DIMT1, HECTD2, TADA1, NFYA, ETAA1, SRSF1, FIGNL1, PIGK, ZNF770, CHIC1, HCFC2, TIA1, TENT2, ABCE1, MIB1, CACNA2D1, ZFR, ATG4C, CPOX, TMEM168, FBXO3, FHIP2A, MOB4,
AC069282.6, MRPL39, ARL1, EPM2AIP1, PPP4R3B, USP1, HS2ST1, NEMP1, ZNF12, WDR26, ZNF300, POLR2B, FGFR1OP2, SCYL2, NUDT21, ARMC1, ELOCP19, MYSM1, MSL2, FPGT, ELMOD2, ZBTB41, MAK16, ORMDL1, SPAST,
AP1S2, MIER3, MICU2, EXOC5, RBM26, FBXO28, BCAS2, BPNT2, STAM2, EIF2A, ZNF491, BAG4, PPP6C, TAF1A, CUL2, PPP3R1, NOXRED1, INTS2, SLC30A9, RPRD1A, FMR1, CCNT1, C5orf22, PAX6, ATAD1,
LAMTOR3, WDR36, SYNCRIP, ERGIC2, SMC6, POLR2M, LIG4, G3BP2, ZNF17, USO1, QKI, PCMTD2, ZBTB1, MARCHF7, G2E3, DCUN1D1, PRKCI, ZNF182, MAPK8, MTX3, AZIN1, RRM2B, PRKD3, TMEM263, SOCS4,
TOP2B, SCOC, TMED8, GULP1, ZFP62, BTBD1, TRPC1, DNA2, POLI, PPP3CB, COPS2, PPP2R2A, E2F6, STXBP3, NDC1, OSBPL11, FUBP1, RP11-526D8.11, ZNF655, TMTC3, RBAK, RAB5A, CDC23, FBXO30, INTS13,
MOSPD2, VN1R81P, GPR180, RWDD4, SRSF10, DCAF16, RP11-603J24.9, PRKAR1A, EXOC8, ZFP69, KCTD9, RP3-468K18.6, FNBP1L, ZNF449, TRAPPC6B, LTN1, ZMYM1, SPIN3, PLEKHA8, CCNC, RNF146, DESI2, DDX6, FAM20B, BORA
